negative regulation of bone development
Bos taurus, Gene Ontology annotations

Any process that stops, prevents or reduces the frequency, rate or extent of bone development.

Identifier: GO:1903011
Synonyms: down regulation of bone development; down-regulation of bone development; downregulation of bone development
Parent terms: is a negative regulation of developmental process; is a negative regulation of multicellular organismal process; is a regulation of bone development
Regulates: negatively regulates bone development
Aspect: biological process
Evidence codes: ISS sequence or structural similarity

Genes annotated directly (1):
- BGLAP (bone gamma-carboxyglutamate protein): involved in, ISS
